microRNA set: CoA-transferase activity
Species: Mus musculus
Database: miEAA, miRPathDB GO Molecular function mature

microRNAs (1):
- mmu-miR-188-3p
